Organism: Homo sapiens
Source: Harmonizome dataset DISEASES Text-mining Gene-Disease Association Evidence Scores
Set type: disease
Association: gene-disease associations from automated text-mining of biomedical literature
Measurement: association by text-mining

Genes (56):
ALPG ALPP ALPL ELOVL6 UTP3 GGT1 PNLIPRP1 RNASE2CP SOBP GOT1 GRAP CTRB1 GOT2 GGT2P TPGS2 TTC39A REG1B CTSC TIMM13 CELA3B SEC23B PAAF1 STK10 ADGRL4 GUSB
HSF4 ATP5PF CCK RPL5 CUTA CELA1 DCLK1 ABCB4 PGRMC1 DUT CHD1L MLC1 GPT REG1A TNFRSF25 UGT1A6 PPARGC1B LRBA TARP DHX9 MATK SST UGT1A1 MIXL1 CHRM3
GCG NT5C OR4F29 FKBP4 SORD ITGA2

Set: choledocholithiasis
